# negative regulation of mitochondrial DNA replication

Organism: Canis lupus familiaris
Source: Gene Ontology annotations
Aspect: biological process
Evidence codes: IEA electronic annotation

Any process that decreases the rate, frequency or extent of the process in which new strands of DNA are synthesized in the mitochondrion.

Genes annotated directly (1):
- LIG3 (DNA ligase 3): involved in, IEA

Identifier: GO:0090298
Parent terms: is a regulation of mitochondrial DNA replication; is a negative regulation of mitochondrial DNA metabolic process; is a negative regulation of DNA-templated DNA replication
Regulates: negatively regulates mitochondrial DNA replication
